Organism: Mus musculus
Source: miEAA, miRWalk GO mature

microRNAs (16):
- mmu-miR-495-3p
- mmu-miR-30a-5p
- mmu-miR-381-3p
- mmu-miR-206-3p
- mmu-miR-30d-5p
- mmu-miR-451a
- mmu-let-7b-5p
- mmu-miR-223-3p
- mmu-miR-124-3p
- mmu-miR-425-5p
- mmu-miR-15a-5p
- mmu-let-7d-5p
- mmu-miR-34b-5p
- mmu-miR-24-3p
- mmu-miR-190a-5p
- mmu-miR-324-3p

microRNA set: GO0048172 regulation of short term neuronal synaptic plasticity
